adenine metabolic process
Mus musculus, Gene Ontology annotations

The chemical reactions and pathways involving adenine, 6-aminopurine, one of the five main bases found in nucleic acids and a component of numerous important derivatives of its corresponding ribonucleoside, adenosine.

Identifier: GO:0046083
Synonyms: adenine metabolism
Parent terms: is a purine nucleobase metabolic process
Child terms with annotated genes: adenine biosynthetic process (2)
Aspect: biological process
Evidence codes: IC inferred by curator; IGI genetic interaction; IMP mutant phenotype

Genes annotated directly (2):
- Hprt1 (hypoxanthine phosphoribosyltransferase 1): acts upstream of or within, IGI with Aprt PMID:8894695
- Aprt (adenine phosphoribosyl transferase): acts upstream of or within, IC PMID:1235912; IMP PMID:8643571; IGI with Hprt1 PMID:8894695; IMP PMID:8894695

Further genes annotated to more specific terms (1):
Gart
